THY1
Homo sapiens, miEAA, miRTarBase mature

microRNAs (32):
- hsa-miR-1-3p
- hsa-miR-1228-5p
- hsa-miR-1287-5p
- hsa-miR-139-3p
- hsa-miR-3135b
- hsa-miR-33b-3p
- hsa-miR-3692-5p
- hsa-miR-4269
- hsa-miR-4287
- hsa-miR-4514
- hsa-miR-4649-5p
- hsa-miR-4685-3p
- hsa-miR-4692
- hsa-miR-4706
- hsa-miR-4781-5p
- hsa-miR-486-3p
- hsa-miR-515-3p
- hsa-miR-519d-3p
- hsa-miR-519e-3p
- hsa-miR-6715b-5p
- hsa-miR-6721-5p
- hsa-miR-6729-5p
- hsa-miR-6778-3p
- hsa-miR-6791-3p
- hsa-miR-6808-5p
- hsa-miR-6825-5p
- hsa-miR-6829-3p
- hsa-miR-6836-3p
- hsa-miR-6893-5p
- hsa-miR-7106-5p
- hsa-miR-766-5p
- hsa-miR-940
